Organism: Danio rerio
Source: ZFIN single-gene phenotypes, by affected structure or process
Aspect: biological process

Genes whose perturbation gives this phenotype (3):
- imo: (arrested) imo<t30312/t30312> ZDB-PUB-110602-17
- sycp1 (synaptonemal complex protein 1): (arrested) sycp1<t32228/t32228> ZDB-PUB-110602-17
- sycp2 (synaptonemal complex protein 2): (arrested) sycp2<t31556/t31556> ZDB-PUB-110602-17

Phenotype: leptotene
The cell cycle phase which is the first stage of prophase I in meiosis, and during which the chromosomes first become visible.
Identifier: GO:0000237
Parent terms: is a meiosis I cell cycle phase; part of meiotic prophase I
